# Nr1d1 (nuclear receptor subfamily 1, group D, member 1) (part 3 of 5)

Organism: Mus musculus
Source: TFLink, small- and large-scale evidence

Targets, continued:
Slc7a8, Zfp316, Wdr26, Tst, Cfap410, Ivns1abp, Tceal5, Tex38, Sema6c, Nfkbia, Phb2, Rpgr, Fra10ac1, Ccnjl, Ucn, Hrct1, Defb10, Unc5a, Cyfip2, Setx, Cfap57, Gng8, Ttll4, Timm21, Slc17a4,
Ctsa, Phldb2, Rsl1, Kbtbd6, Polr3a, Lrrc52, Espn, Dgka, Lhfpl4, Pdhx, Smurf2, Gm43720, Uap1, Nsfl1c, Sorcs2, Bnip1, Cpne1, Esp31, Tbc1d31, Rnf4, Adora2a, Xkr4, Adgrl4, Ctxn1, Six2,
Zfp787, Gm14548, Or8g17, Tas1r1, Slc5a9, Nek8, Tesk1, Araf, Usp29, Hipk4, Ahrr, Slc35d1, Prune1, Adgrv1, Ube2l3, Wdr33, Pbxip1, Tbl2, Igf1, Prkab1, Tmem128, Elk4, Stag2, Irak3, Zc3h4,
Kdm5b, Sesn1, Cdyl, Cstad, Fanca, Cd59a, Katna1, Cep97, Adgrb2, Tafa1, Rab31, Slc9a3, Atg7, Dennd2b, Mmp27, Casp8ap2, Cyp1a2, Proser2, Gna12, Disp3, Det1, Efhc2, Vps18, Zranb2, Kiss1r,
Tppp3, Kank1, Rab39a, Stx1b, Pwwp2b, Mecr, Pcbp4, Tpm1, Arhgap29, Teddm1b, S100pbp, Atp2c2, Mrpl58, Il6st, Gucy2c, Sh3bp5, Me1, Rbm3, Tm2d3, Acox2, Zfyve28, Slc25a36, Tmem120a, Spata6l, Ccdc70,
Nt5c2, Nmt2, Gm10797, Arrdc2, Slc7a9, Ubald1, Mrps23, Dennd6b, Coxfa4, Cdc25c, Reep3, Pinlyp, Nfe2l2, Adgb, Nme2, Depp1, Tmem222, Dvl2, Raet1e, Podxl2, Tmem50a, Rhcg, Tubb4b, Mob1b, Mapkapk2,
Mrm1, Errfi1, Rln3, Smo, Gm11214, Reps1, Elovl1, Matn4, Ccdc43, Leng9, Mapre3, Dtx4, Dnase2a, Mlx, Cdc50b, P2ry10, Tut4, Sh3bp4, Ska2, Pabpc2, Cdkn2d, Phf7, Serpina3c, Abhd8, Serp2,
Foxa3, Gmps, Plscr4, Ankrd6, Kdm3a, Cop1, Asb5, Slc25a46, Primpol, Zfp384, Ntn5, Arhgef40, Iah1, Dnai2, Slc6a15, Or5d38, Ywhah, Rgsl1, Grina, Timm13, Prpf8, Qrich1, Gm20715, Gpaa1, Angptl2,
Rnf113a2, Hdgf, Sestd1, Gstm3, Mmaa, Cdk18, Mast4, Gphn, Gm5800, Sdhb, Mc5r, Pde4c, Stum, Or5an11, N4bp3, Dut, Uba6, Phyhip, Pik3r4, Ccno, Slc12a4, Lrif1, Pkn1, Psenen, Mmel1,
Zscan26, Trim5, Amotl1, Mcph1, Col24a1, Fbxo22, Cd79b, Gsx1, Pcsk5, Rab3a, Erlin1, Gm10699, Rtn4r, Irf4, Kctd13, Atp5mk, Socs1, Mob3c, St3gal2, Ift38, Slc47a1, Hspb3, Neurl2, Ints7, Cxcl12,
Tlr5, Rbbp8, Rasl2-9, Afg2a, Dcaf15, Psmd13, Prrt4, Hmox1, Dhcr7, Zfp346, Ncf4, Hhip, F930015N05Rik, Cmpk1, Fbxo9, Pcnp, Hcfc2, Anks4b, Msl2, Dpep1, Fto, Adgrf3, Rab37, Ublcp1, Azgp1,
Tle1, Tspyl5, Tbcc, Zswim9, Tomm20, Aard, Pdcd2l, Leprotl1, Parp10, Srrt, Clrn3, Rerg, Luc7l, Prdx3, Pcdhgc4, Sbk1, Clca3a2, Hmga1, Klra8, Gpd1l, Fbxo27, Mef2d, 2610318N02Rik, Cenpe, Donson,
Sntb2, Or5p1, Hormad2, Vasp, Asxl2, Ercc6, Armc7, Zmym4, Anapc15, Nfe2l1, Bloc1s1, Itprip, Fcor, Catip, Cts8, Sgcb, Gata5, Ado, Gpr85, Lims2, 2310022A10Rik, Npas1, Rpain, Rad21, Zfp976,
Ackr1, Angptl8, Slc16a5, Ttyh3, Ppp1r16b, Mettl2, Lrrc78, Prkca, Rnf149, Dcp2, Aurka, Rgs11, Dap3, Nbr1, Rps9, Slc25a1, Itpripl1, Eif2b5, Snx14, Hrnr, Ighv9-2, Chmp7, Nudcd2, Gpc2, Rpl6,
Ncam1, Pls1, Hacl2, Gnptab, Slc2a2, Trim3, Rplp1, Casp8, Frmd8, Haus4, Nat8f3, Mat2a, Dmrtb1, Cngb1, Pwwp3b, Slc9a1, Slc25a38, P2ry14, Orai1, Pik3r2, Ppat, Cyp4a14, Hacd3, Tyr, Ddx47,
Ulk2, Ctf1, Nolc1, Slc22a7, 2410137M14Rik, Tvp23b, Traj38, Map3k1, Fimp1, Prkar2a, Ppil6, Mycbp2, Tert, Fancm, Rps6kb2, Fam107b, Rnf26, Crocc2, Tkt, Aloxe3, Exosc3, Ap1ar, Zfp280d, H2-T23, Aqr,
Skic8, Or4c3d, Homer3, Hdac6, Slc44a3, Uqcr10, Ralgapa1, Prcp, Klf4, Eloc, Wnt16, Saxo5, Bmerb1, Dlec1, Cpne3, Cldn15, Rab7b, H2-K1, Prkg1, Stat5a, Dsc2, Rhox11, Frs3, E030018B13Rik, Gm8127,
Atm, Tmem164, Med26, Ak8, Slc6a6, Nkain2, Sema3b, Vps45, Adck1, Zfand6, Dok3, Ccnb1, Kncn, Sds, Ly6g6g, Srek1ip1, Dok2, Igsf3, 3425401B19Rik, Ntn3, Rnaset2b, Rnf150, Tmem109, Slc22a30, Rnf43,
Lingo2, Kansl2, Hrh2, Lmod1, Ctsc, Mast1, Tjp1, Nfe2l3, Cyp2c67, Bptf, Dbndd2, Or2ag17, Casp1, Or2ag19, Rbbp5, Als2, Nudc, Tmem185a, Traj44, Cox4i2, Prag1, Pcmtd1, Mmrn2, Prkd2, Zfp639,
Cd37, Kmo, Aldh7a1, Ints9, Psmb3, Ghdc, Dmxl2, Pole4, Qtrt1, Apod, Slc43a2, Ucma, Or7a40, Rnf166, Hsd3b1, Dennd3, Cmklr2, Rrm2b, Opa3, Mylk3, Sectm1b, Babam2, Gm9945, Sumo2, Slc16a12,
Rgs19, Nploc4, Trav6-2, Zfp946, Sln, Tgfbr3, Patz1, Cep162, Magt1, Kti12, Hr, Dnaaf10, Slc25a33, Ssbp3, Galntl5, Tmc3, Gskip, Cdk2ap1, Agl, Nrn1l, Rpl23a, Ppp4r2, Nme1, Tnks2, Clasp1,
Tspan1, Tnr, Deup1, Cfh, Trnau1ap, Nobox, Fmn1, Mthfr, Pdlim2, Inhbe, Klhdc7b, Gm28041, Paip1, Tsacc, Cct7, Capzb, Cpa5, Gpat2, Or8g2b, Kdm2b, Snai2, A930002H24Rik, Coro1a, Sgsm3, Bclaf1,
Qng1, Rad51ap2, Immp2l, Slc27a1, Gm49342, Csnk2b, Wipf3, Mark1, Isoc1, P2rx4, Frem1, Nrbf2, Shq1, Insl6, Gm4952, 2510039O18Rik, Adcy4, Sys1, Rock1, Ttc16, Nos1, Trnt1, Fam229b, Chd1l, Cyp4v3,
Tmem171, Nat8l, Dlx6, Aldh1a3, Ankrd48, Engase, Kcnh1, Naip2, Hpx, Ilrun, Acvr2b, Echdc2, Sh2d4a, G6pdx, Upf3a, BC025920, Otub2, Ubl7, Ngdn, Cdkn2a, Rbks, Rasa4, Slc39a8, Ppip5k2, Lypd4,
Ctns, Gimd1, Cwc25, Runx2, Cttn, Polrmt, Ube2i, Cables1, Igfbp1, Cep120, Chp2, Sugt1, Tnfaip1, Nova1, Gbp9, Gyg1, Acsl4, Ccl5, Klrg2, Bcar3, Vmo1, Dclre1b, 1500011B03Rik, Drd1, Septin6,
Mcm3ap, P2ry4, Tmem230, 9930022D16Rik, Srsf10, Zfp937, Sil1, Eif4a3, Cdc20, Map2k5, Mien1, Prex1, Uchl1, Erp44, Gem, B930094E09Rik, Dennd4b, Golga1, Atp5me, Slc15a3, Gpc5, Ier5, Arhgef33, Atg5, Eif4e3,
Filip1l, Lsm11, Tex9, Sstr3, Tmf1, Acd, Lingo3, Eif4ebp1, Recql4, Trit1, Ppm1a, Mrpl32, Cdc7, Ighv1-47, Map1lc3b, Gldc, Ankrd13d, Ccnk, Pdcd1, A630023A22Rik, Hinfp, Cbr1b, Fndc11, Ncapg, Ankrd46,
Gm13199, Trim56, Tstd1, Mdh2, Xpa, Ggt7, Cimap1d, Cep290, Arhgef17, Kcne2, Fmo5, Slk, Ppp1r7, Tma16, Nat8, Zfp354c, Fam171a2, Cdhr18, Noc4l, Sirpd, Tmem220, Adh6b, Psmg4, Hps4, Casc3,
Med17, Ints6l, Phip, Pla2g2a, Tlcd5, St6galnac2, Ssbp4, Mrap, Ddt, Btbd2, Mib1, Prkce, Or4d2, Ccdc149, Ddx51, Ccdc190, Ucp3, Coro1b, Ano6, Acsm4, Tmprss2, Slc25a26, Akr1c18, Pip4k2b, Zfp273,
Strada, Ap1s1, Mtmr2, Grk4, Zkscan17, Cnpy4, Sema5a, Rab9, Colgalt2, Ap3d1, Gli2, Gk5, Slc22a6, Ube2m, Slc17a5, Mto1, Klrb1a, Hibadh, Sugp2, Nrxn1, Nlgn1, Trappc5, Psat1, Naf1, Gm5089,
Eprs1, Antxr2, Rara, Zfp300, Abca13, Ank3, Dsn1, Shtn1, Zbtb47, Jmjd4, Gm11096, Cd34, Prox2, Pla2g2e, Dact2, Slc35a2, Smim3, Slc37a2, Fau, Prelid3b, Or4b1, Trmt112, Sec22b, Nfu1, Zfp786,
Ccdc97, Stau2, Cnr2, Fhip1a, Klf10, Metap2, Ric1, Ccl12, Nenf, Osbp2, Plin4, Kcmf1, Adcy10, Ap5m1, Abcb1b, Txlna, Supv3l1, Tctn1, Arhgap27, Fbxl14, Cct2, Fgb, Phf24, Rhoq, Urb1,
Hoxd4, Id3, Krt6a, Accsl, Cep44, Pced1b, Tpcn2, Lsm1, Shisa3, Fkbp5, Arsb, Krit1, Itgb8, Or2b11, Actg2, Unc5b, Slc7a2, Selenos, Or51g2, Adam23, Zxdc, Arg1, Bhlhe41, Ergic2, Gtf3a,
Pitrm1, Ext1, Cetn4, Stambp, Cyp2g1, Prss23, Ubr5, Rbm6, Hif1a, Ankrd29, Vma12, Thoc7, Zbtb39, Cntd1, Sdc1, Tcof1, Efcab7, Ccdc146, Chrna10, Lrp3, Dis3, Gmeb1, Smpdl3b, Serping1, Lrrc32,
Palm3, Crlf1, Nprl3, Fhip1b, Angptl7, Spata20, Srfbp1, Chchd5, Rad51ap1, Ces2h, Tcf24, Smpdl3a, Fbxo6, Mboat2, Pcdhgb5, Cds2, Fa2h, Nxpe3, Ptges2, Gm12185, Slc25a13, Abitram, Scmh1, Hdhd2, Ncmap,
Rnaseh1, En2, Hps3, Cd48, Tmx1, Ndufs1, Vamp1, Acsf3, Ffar2, Gm21981, Stra6, Zfp317, Cdc42bpg, B3gat1, Ociad2, Smtnl2, Pcdh15, Arl5a, Sipa1l3, Limd1, Abracl, Elmod2, Asxl3, Islr, Ptgr3,
Trdv2-1, Abtb1, Cfhr4, Adss1, Timp3, Nt5c1a, Smim11, Dynlrb2, Cdon, Irak1bp1, Timp2, Slc75a1, Slc37a3, Col22a1, Uqcrb, Celsr3, Ice1, Slc60a2a, Map4k5, Anp32e, Basp1, Rab3d, Atxn1, Prss50, Aifm1,
Asb15, Calr, Sulf1, Akr1c21, Camk1g, Dnaja4, Vps25, B3galt1, Slc7a14, Astl, Zfp512, Zscan10, Ces2e, Trpc3, Ctnna1, Ier2, Tox2, Mkks, Galns, Grn, Arb2a, Mrps2, Arpc2, Cdc16, Zdhhc1,
Lce1m, Zdhhc4, Fuca1, Spag4, Cav2, Cbl, Cuedc2, Tspan3, Rcor3, Phka2, Rprm, Lrrtm3, Zfp503, Kpna6, Prelid1, Coa8, Aadacl2fm2, Or5k16, Zyg11a, Sptbn1, Adgrf1, Tfam, Dync2i1, Fscn3, Gm20441,
Sez6l2, Gstm5, Ift172, Arhgap5, Zfp982, Srp19, Ighv1-84, Ntrk1, 2310061I04Rik, Frat2, Neil2, Abca12, Abraxas1, Slc9a8, Gramd1a, Fam227b, Pask, Prorsd1, Trim58, Mrtfb, Prkcb, Kantr, Uspl1, Bphl, Adra1d,
Nup214, Gys1, Srsf9, Kcnc2, Adk, Zfp668, Exoc3l, Tapbpl, Bsn, Srp68, Gnpnat1, Cip2a, Cmpk2, Bfsp2, Cst3, Tubgcp6, Mfsd12, Il15ra, Sc5d, Dnaaf8, Dusp6, Eif3c, Lasp1, Abr, Frzb,
Aga, Chtf8, Nhp2, Slc4a3, 4930408O17Rik, G530012D18Rik, Bbs5, Gdf3, Nmrk1, Atg4c, Mtbp, Gpn2, Sntg2, Or13a19, Mr1, Gbp8, Ubxn4, Clec4a1, Slc17a8, Alkbh4, Ylpm1, Klf9, Dst, Ing1, Klrk1,
Lrriq3, Ung, Ncbp2as2, F13a1, Chn2, Or7e178, Ccdc107, Asgr2, Spata32, Tstd2, Chtf18, Mroh2a, Calhm5, Gba2, Gpr108, Lair1, Igf2bp3, Ighv9-3, Slc41a2, Wwc1, Susd6, Eftud2, Krtap16-1, Usp18, Coq8b,
Ahsg, Cercam, Lamb1, Mon1a, Arhgap31, Osbp, Pxn, Nat8f1, Gast, Gas6, 3110021N24Rik, Pou6f1, Nudt1, Apoe, Nbn, Dnhd1, Pitx1, Utp25, Tuft1, Ndufa9, Pianp, Lbr, Pde3b, Cabs1, Mtcp1,
Letm2, Micall1, Rnf217, Fam163a, Ugt2b36, Antkmt, Lrrc15, Itih3, Pogz, Epor, Mrpl28, Pabpn1l, Junb, Mad2l2, Tefm, Rab2b, Mylip, Arhgap9, Rab3ip, Or11g24, Rpusd1, Zfp444, Naa10, Camkmt, Ccdc28b,
Zbtb8os, H2bc22, Sox30, Sde2, Klhl38, Nsmaf, 9230109A22Rik, Tbc1d13, Jam3, Golph3, Npb, Ccin, Coil, Zfp219, Nbeal1, Scn8a, Lzts1, Lcor, Cystm1, Erg, Golga7, Naa35, Laptm5, Psme1, Rnft1,
Psmd4, Zbtb41, Chst12, Hspa12b, Cck, G6pc3, Drg1, Mfap3l, Prodh, Hoga1, Tram1l1, Dennd1a, Zfp595, Hhipl2, Ca6, 4930550C14Rik, Tdp2, Mettl24, Socs4, Jam2, Gimap8, Asxl1, Szrd1, Fbp1, Hipk3,
Mpzl2, Rpl7a, Usp15, Zfp455, Cept1, Baz2b, Cfap52, Nono, Zfp239, Acox1, Sar1b, Cdr2l, Atg5lrt, Itsn2, Ccdc121, Nod1, Or6c2, Slc39a10, Methig1, Gucy1b1, Tnfsf12, Mast2, Itpkc, Or5p50, Bbof1,
Krt13, Trav13-2, Gtsf2, Or6c68, Tinagl1, Jph1, Mnt, Slc35a5, Med13, Csrp1, Zfpm1, Zmynd15, Zfp697, Tuba1a, Sp8, Pcdh7, Gm10762, Ngrn, Erbb4, Creld1, Vps53, Mcam, A330017A19Rik, Aldh5a1, Scrn3,
Ppm1b, Coa4, Cd160, Tbc1d14, Zfp553, Ptgs1, Ugt1a8, Wfikkn1, Phf14, Ubac1, Pheta2, Hmga2, Itpkb, Sec13, Lipt1, Pram1, Pgghg, Sfrp1, Ptdss2, Rpgrip1l, Mctp2, Setd2, Csnk1g3, Wdfy1, Evl,
Gopc, Gm10190, Sppl2b, Jaml, Cd83, Lsm7, Ephb3, Ankrd40cl, Rps6ka3, Zfp763, Tpbg, Ptges3, Ube2u, Mcm7, Brf1, Cdk5rap2, Ccdc152, Lrpprc, Hba-x, Proz, Serpinb12, Dpy19l3, Il7r, Gsc2, Crot,
Lef1, Dhx34, Map3k2, Vsir, Mdh1b, Cflar, Ccl4, Rem1, Snx30, Mup1, Dagla, Clec2m, Arl4a, Uqcrq, Myo1b, Mbip, Tpsb2, Apba1, Ankhd1, Smim41, Mxd3, Atf2, Boll, Uaca, Tsr2,
Paqr5, Kcnj13, Slc26a2, Gm29609, Rinl, Tmed3, Cyp2j11, Pigyl, Mgst3, Atxn7l3b, Reln, Thbd, Tceal7, Zfp995, Trpm7, Fxyd7, Trip6, Cdan1, Asap3, Polh, Phykpl, Riox1, Cyp2c23, Ralgapa2, Sf3b4,
Scgn, Bcl2l15, Mt-Cyb, Suox, Zbtb48, Tgs1, Snu13, Noa1, Bbs4, Irgq, Id2, Spata25, Coq5, Clhc1, Rhpn2, Fam174c, Cab39, Mrpl44, H2ac15, Sgcd, Endou, Zwilch, Tars3, Dnajb11, Zfp653,
Fam53c, Plekha8, 4921517D22Rik, Arpc1b, Sh2b3, Chka, Rbbp9, Clec7a, Pdcd5, Serpina3m, Gnl3, 4930438A08Rik, Fnbp4, Smurf1, Itpr2, Sema5b, Mtmr11, Lmnb1, Manf, Carnmt1, Depdc1a, Adh1, Rgs12, Sike1, Epb41l5,
Brk1, Vps13b, Arhgef15, Pot1b, S100b, Lhx6, Gm5148, Taf6l, Slc52a3, Slc67a1, Adam15, Ttf1, Apoc2, Tollip, Wdr70, Tm9sf3, Hnf4a, Aipl1, Mms22l, Pcgf3, Tcp1, Twsg1, Xxylt1, Cblb, Actl11,
Madcam1, Ap1s2, Foxp1, Rps6ka1, Specc1l, Ark2c, Nsmce4a, Ccnq, Hsd17b14, Arid4b, Cacnb3, Ugcg, Mon1b, Cyp1a1, Gm26938, Aknad1, Copz2, Naxe, Atp5pb, Plcxd2, Nomo1, Mtpap, Cfap77, Oprl1, Rxrg,
Kbtbd2, Tdh, Gphr, Kpna1, Foxd2, Commd8, Morf4l2, Enkd1, Gngt1, Rbm18, Hint3, A4galt, Fibp, Axl, Klhl34, Mecom, Traf3ip3, Fmo3, Cdkn1c, Stx7, Tmem263, Sema6b, Polr2e, Myom3, Hmgn2,
Ptpro, Alpk2, Vav3, Selenom, Tmem86b, Ccdc117, Stk36, D330020A13Rik, Lpcat2b, Supt4a, Emcn, Il20rb, Mex3a, Psmb7, Jph4, Bhmt, Fbxo24, Aldh1a7, Sh3yl1, Smchd1, Nup133, Klhl8, Taldo1, Slc25a47, Hsd17b1,
Igsf1, Mgll, Elapor1, Whr1, Ptprs, Frmd4a, Erich2, Gm10964, Ccdc192, Atp5f1a, Sh3bgrl, Gulo, Itsn1, Efna1, Zfp385a, Prr5l, Tuba1b, Sptan1, Tmco4, Ikzf4, Nfkbie, Tyrp1, Abcd1, Dapk3, Septin10,
Wdr72, Csnk1e, Slc24a2, Pam16, Myo3b, Fcgr2b, Mrps27, Sec14l2, Ptms, Ostc, Foxq1, Usp14, Stag3, Zbtb6, Psg25, Ephb4, Mks1, Snrnp40, Tspoap1, Acad9, Arhgap20, Mrpl4, Myo5c, Il22ra2, Uso1,
Mppe1, Nup93, Pllp, Gpr82, Nfib, Ap2a2, Tmem209, 4930519G04Rik, Dnase1l3, Stn1, Mctp1, Pea15a, Tab3, Serpinc1, Crb1, Zfp428, Zfp513, Plvap, Itfg2, Yes1, Rnf115, Tmem190, Rnaseh2c, Tmigd1, Marf1,
Lratd2, Grpel1, Slc35f1, Gins2, Snx10, Ap4e1, Polq, Zc3h12a, Plch1, Gpx6, Tmem8b, Frem2, Tspan4, Pmf1, Msantd1, Mthfd1l, Clec3b, Ifi206, Pgm1, Ogfod2, Ywhaq, Pdcd6, Cimap1a, Zfp36, Spdye4b,
Csgalnact2, Ak1, Ruvbl2, Lztr1, Wdr31, Aldh8a1, Ndst2, Nudt4, Zfp423, Cyp2c38, Abca16, Tespa1, Pdzd9, Sec23b, Tnni3k, Calhm6, Slc39a7, Zfp809, Ephb2, Kbtbd3, A830031A19Rik, Ncbp1, Hmgxb3, Ddhd1, Sesn2,
Tmem179b, Wfdc21, Zbtb26, Rab2a, Nr2e3, Katnip, Fbxl4, Penk, Slc35b3, Twf1, Mzf1, Cers1, Trmt5, Gstm4, Spink2, G2e3, Set, Surf6, Rdh16f1, Lamp2, Gpr160, Zfp839, Cox4i1, Rfc1, Lratd1,
Lce1c, Mtf1, Rcan2, Uck2, BC035044, Nol4l, Wdr44, Gpr15lg, Or1q1, Acad10, Siral2, Cd248, Zeb1, Gm10428, Gm6034, Tmem14a, Naip1, Sdr39u1, Gm3453, Yju2b, Mfng, Rgs22, Gm5150, Frs2, Or1o11,
Sparcl1, Cachd1, Sack1a, Fbxo41, Egf, Frrs1l, Clca2, Zdhhc2, Mafb, Bpifa2, Urad, Scn4a, Dbf4, Ebf4, Dbi, Smad2, Cdc5l, Spmip11, Rbm8a, Ube2z, Wfdc1, Olfm3, Galnt4, Katnal1, Pgm3,
Tmem147, Bckdhb, Slfn5, Abca5, Pigl, Polr2h, Pcyox1l, Vmn2r120, Ndufb9, Shb, Fam3a, Snrpf, Prpf31, B3gnt2, Rps19, Rundc3a, Peak1, Mettl23, Hdgfl2, Oxnad1, Hbp1, Chd2, Sdhc, Sltm, Txnl4a,
Lemd2, Uba1, Gm5468, Tnni2, Zbed6, Pabpc4l, Map4k4, Cacna2d2, Lsm4, Ndufc1, Snrpn, Cox15, Foxk2, Rad1, Hoxd12, Ces3b, Arl4c, Avil, Zfp493, Shmt2, Ophn1, Ripor1, Enah, Gm17428, Gc,
Megf11, Tmpo, Ccdc86, Mup11, Brsk1, Actr6, Gm10945, Pf4, Ddx42, Hyi, Gm14862, Gsn, Fam149a, Ube2w, Cryzl2, Hip1r, Cartpt, Eif2ak2, Tdo2, Or5d3, Gigyf1, Sec61a1, Gprc5a, Pacc1, Rtl8b,
Lmntd1, Dipk2b, Ecd, Vav2, Rbfox2, Wdr4, Ccnl1, Prxl2c, Aprt, Dbil5, Kmt2b, Sec14l3, Tacc3, Arap2, Tbc1d16, Atp5mc3, Acad12, Larp4b, Ccl8, Tpp1, Orc3, Eddm3b, Tmem170b, Egln3, S1pr1,
Chst14, Asic5, Flt3l, Ppp2r3a, Stx12, Zfp251, H2ac18, Rpl22l1, Gabbr1, Eif3f, Rpl32, Gm43738, Armh3, Kdm3b, Ddit4l, Asz1, Eif2ak3, Vmn1r31, Tstd3, Emid1, Dio2, Sox11, Prrg4, Atp6v1f, Spopl,
Tgtp2, Lmbr1, Clcn7, Tfrc, Cd1d1, Matcap1, Yipf3, Slc25a19, Ell3, Commd6, Odad1, Slc38a1, Spout1, Shbg, Plin1, Zfp51, Ces1a, Slc7a6os, L1cam, Slc35g1, Pde4d, Dennd2d, Nabp1, Hsf4, Masp2,
Nupr1, Cidea, Cwf19l1, Anks3, Hdgfl3, Itgb1, Atg4a, Gmfg, Mageb3, Nsdhl, Slc5a3, Itga9, Nit2, Paics, Tmem131l, Rnf213, Carmil1, Erc1, Zfp174, Pgap4, Sack1d, Prelid2, Cyp26c1, Twnk, Dnah9,
Txnl4b, Tmc6, Gm10337, Poc1a, Esrrb, Gxylt1, Zcchc24, Zfp608, Anxa5, B130006D01Rik, Pawr, Zfp119b, Zfp560, E4f1, Cyb5r4, Tnfaip8, Vat1, Gtpbp6, Epdr1, Heatr3, Zfp981, Men1, Lrrc47, Homer1, Tec,
Rabif, Clca4b, Unk, Card11, Trem2, Inpp1, Urm1, Btbd7, 2310009B15Rik, Zbtb22, Or5m9, Vps54, Mta2, Tax1bp3, Impdh2, Pgs1, Or13c3, Rpp30, Zfp280b, Cebpd, Pstk, 9130213A22Rik, Antxrl, Cdc42ep5, Nmnat1,
Nkapd1, Pou5f2, Fbxl6, Hoxa3, Gdf7, Pkd1l1, Siah1a, Sstr2, Ankrd23, Hnrnph2, Rpl35, Or13a26, Atp5f1c, Smg8, Prnp, Pik3cb, Hif3a, Impa1, Kidins220, Prdm11, Mllt10, Rnf146, Ghrh, Pgm2, Wfdc9,
Lars1, Timm10, Erap1, Gstp1, Mafk, Trabd, Plgrkt, Nabp2, Ccdc163, Pdgfc, Crmp1, Synj2bp, Pcdh17, Fam170b, Cln3, Ppp4r3b, Gpx7, Brinp3, Msh6, Sccpdh, Hnrnpa2b1, H2bc27, Or5ak4, Fbp2, Pcsk4,
Kcnc3, Kynu, Dcaf5, Macroh2a2, Ell2, Dmc1, Kif16b, Tsen2, Ppfibp1, Tril, Tmem253, Mcm2, Pfdn4, Grcc10, Scyl2, Gspt1, Tmem106c, Fam167b, Gps2, C2cd5, Lect2, Plek2, Depdc1b, Mis18a, Prss8,
Nras, Gab2, Tmem132e, Ranbp17, Fkrp, Zmym5, Minar1, Or4d1, Upf1, Zdhhc16, Wdhd1, Chchd2l2, Zfp142, Ift122, Pptc7, Vpreb1a, Or12d2, Rnf126, Pkmyt1, Plk4, Golga2, Taf6, Snrpc, Coq10b, Gm38303,
Rnf13, Zfyve26, Fndc4, Tmem38a, Adcy8, Snx8, Rbm20, Tom1l2, Angel1, Klc4, Hao1, Zfp618, Rap1gds1, Trmt11, Parp2, Rnmt, Gm15557, Il24, Mcat, Tbl1xr1, Invs, Gtf2i, Parpbp, Col4a1, Grwd1,
Oxr1, Nde1, Pappa2, Cenpn, Mrnip, H13, Hpse, Pglyrp2, Clpx, Pradc1, C1ql3, Prss38, Rhoj, Klhl22, Dars1, Dhdds, Prickle4, Strn4, Fam222b, Rab35, Ssr4, Rai1, Pid1, Gatd3a, Dhx15,
Gm8797, Trp53i11, Rsph3b, Rnls, H2ac20, Cfap70, 1700064H15Rik, Elmo2, Uimc1, Map3k7, Wdr45b, Atg13, Supt20, Elavl3, Slc4a5, Parn, Pias2, Zfp819, Trim36, Id1, Nicn1, Get4, Eci2, Fam167a, Mtrf1l,
Gsc, Plk3, Tifab, Rfxap, Agps, Nckap1l, Wnt7a, Sbds, Slc28a1, Lmbr1l, Shd, Inca1, Dab2, Sh3pxd2b, Rusc2, Dpysl5, Serpinh1, Rpl8, Scd1, Uck1, Cntrob, Bbs1, C4bp, Cep170b, Hps6,
Mad1l1, Pak4, Nucb1, Cimip5, Fam171b, Vill, Tspan7, Ascc1, 4932415D10Rik, Ywhaz, Fbxl7, Gria3, Ulk4, Tmem44, Cytip, Adat3, Banf2, Coa5, Sulf2, Fscb, Vps33a, Trappc3, Ttll10, Slc38a8, Ube2e2,
Nipsnap3a, Grm6, Calm1, Inhbc, Asf1b, Edem1, Padi2, Zfp707, Zfp703, Zdhhc8, Ythdc2, Sft2d2, Pip5k1a, Tti1, Wtap, Epn1, Ankzf1, Ccdc177, Ppp5c, Slc35f2, Rnase11, Eif3j1, Zkscan7, Slbp, Tecpr2,
Zap70, Edrf1, Tigd5, Gtf2f2, Pbrm1, Myo9a, Large2, B4galt3, Cfd, Ndufa12, Tk2, Pdxdc1, Lpar4, Gpt2, Dis3l2, Ccdc106, Gnpda2, Zw10, Ggta1, Hamp, Dnaja3, Ckap2, Mosmo, Gng11, Dcun1d2,
Dact3, Rab29, Mpv17l, Mtnd6, Catsper2, Birc2, Naprt, Lgi2, Arnt2, Ndufa7, Smc6, Foxa1, Slc16a11, Ssu2, Adamts9, Nhsl1, Rab32, Snap23, Ccdc137, Lrp2bp, Snhg16, Rilp, Natd1, Kif5c, Rad18,
Zfp202, Serpinf1, Birc3, Alyref, Lyrm9, Scn4b, Lrrc4b, B3gnt8, Aida, Trak2, Lmln, Pdlim1, Col8a1, Rps16, Utp4, Prrc1, Gabarap, Irf2bpl, Dynll2, Romo1, Lyve1, Tnxb, Svil, Irag1, Zscan25,
Alkbh1, Pofut4, Idua, Pcx, Or5l13, Yrdc, Lrrc8b, Herc3, A2m, Map7d2, Osr2, Tmed6, Dyrk1b, Phtf2, Zfp113, Dnai3, Ints3, Srprb, Orai2, Hagh, Zfp612, Cfap20, Zfp689, Med31, Prss51,
Atxn7l1, Aldh1l2, Cacna1d, Or13p4, Tbccd1, Gss, Cyp4a32, Gm9955, Lrtm2, Dnttip1, Coq9, Gm21974, Sgms2, Baat, Swi5, Foxj2, Ggnbp1, L3mbtl1, Ppp1r1a, Pdhb, Ssr2, Plekhj1, Selenop, Tor1aip1, Kdm4b,
Acot8, Glra1, Bcl10, Dpp4, Dnajb13, Dram1, Zranb3, Taar8a, Ces2b, Gpd1, B9d1, Lonrf1, Ncald, Cilp2, Cacnb4, Peds1, Lypla1, Ms4a18, Cenpv, Cgn, Epop, Fbl, Qki, Epha3, Cdk7,
Ndfip1, Nbas, Krtap4-6, Wdr3, Cap1, Tspo2, Cenpk, Sptssb, Mycn, Zfp212, Azin2, Eif2b1, Ptpra, Garem1, Atg9a, Id4, Papola, Rax, Krt4, Btbd16, Pcdhb12, Or52n5, Mpst, Gm11060, Ola1,
Saa4, Git1, Gmcl1, Smg1, Micu2, Enthd1, Fiz1, Hsd17b3, Or6k14, Grm7, Sipa1l1, Mtmr12, Kif24, Tmod3, Prrc2b, Krt7, Gm9925, Gmppa, Mrgprh, Apc2, Lgmn, Apobec4, Ppp1r13l, Sell, Ttc7b,
C5ar2, Sack1e, Piwil1, Nova2, Tmem63a, Agpat3, Zfp719, Gfra4, Tbxas1, Actr1a, Mus81, Cdhr5, Bhlhe40, Glyat, Foxh1, Lrfn2, Oaz1, Nwd1, Lxn, Themis3, Dennd10, Rit1, Pcdhb8, Sp6, Nrsn1,
Gip, Ackr2, Rab11fip5, Vrk1, Fkbp4, Galt, Ncor2, Ctbp2, Pcnx3, Hcar1, Ell, Polr2f, Snx18, Magi2, Arfgef2, St3gal3, Rnaseh2a, Ier5l, Aqp9, Slc11a2, Hlx, Btbd1, Caskin1, Ehbp1, Mllt11,
Ankrd11, Tmx3, Rnf25, Tceanc, Cnga1, Apoh, Sele, Fermt3, Zfp189, Suco, H1f8, Rpl39, Gm3404, Akap3, Tmem140, Spata31e2, Ino80c, Fancc, Leng1, Myh8, Saxo2, Smarcd1, Grm4, Capza1, Itpripl2,
Cep295nl, Tom1l1, Mtnd2, Tor1aip2, Pvalb, Tekt2, Idh2, Nkap, Myo1a, Vangl1, 2200002J24Rik, Adamts8, Lrp6, Dennd5b, Nemp2, Cspg4, Bend5, Dhx40, Grik5, Wnt11, Eif3m, H2bc14, St6galnac4, Fdx1, Shroom1,
Crip3, Pcyt2, Aim2, Hoxc8, Ufc1, Tmem229b, Or5ae1, Cibar2, Necap2, Pet100, Rassf5, Cul7, Gpr171, Hnrnpf, Hsbp1, Hes3, Cct4, Nusap1, Cimip3, Il15, Lgi4, Serpina3n, Sec16a, Ehbp1l1, Rnpc3,
Hoxa6, Plscr2, Nqo1, Cwh43, Creb5, Zscan21, 6820408C15Rik, Nppb, Ccar2, Or4k37, Nptx1, Dach1, Ppp1r8, Tinag, H2-Eb1, Washc1, Gfm2, Cand1, Foxp4, Arglu1, Rassf10, Synj1, Adgrf2, Zc2hc1a, Khk,
Dnajc13, Trmt1l, Them6, Pnp2, Tbc1d9, Niban1, Pla2g2d, Usp44, Scaf11, Apex1, Cypt3, Tmem229a, Rbis, Tmem200b, Wdr19, Tmem100, Carhsp1, Sox17, Psmb8, Accs, Ypel5, Tma7, Tm4sf5, Zdhhc19, Atp6v0a2,
Dusp28, Spn, Gm28047, Rnase4, Lsmem1, Rangap1, Kansl1, 1700028K03Rik, Negr1, Kcnu1, 1700034E13Rik, Bcl2l12, Tsr3, Pgbd5, Ly6c1, Myh6, Gm28051, Flt1, Homer2, Pcolce, Poglut1, Tm2d2, Opn1sw, Slc9a9, Hspa14,
Chd1, Col4a3, Bik, Pja1, U2af1l4, Tmem268, Gm9949, Ccdc191, Or7g28, Ccdc187, Bag4, Klhl12, Lrba, D17H6S53E, Farp2, Sod1, Sirpa, Fgf7, C2cd3, Ikbkg, Bri3bp, Scamp1, Pcdhgc3, Mvp, Sh3d19,
Sstr5, Cxadr, Nme7, Zfp619, Ptpn2, Cdc42se2, Cln8, Fsd1l, Osbpl5, Tubb2b, Nmb, Ppp2r5e, Gm21976, Leg1, Snx17, Dctn1, Spmip8, Klk1b8, Prrx2, Nub1, Mettl22, Dhx9, Or2b28, Zfp62, Zfp459,
Steap4, Rab20, Smarcb1, Irf3, Sit1, Scnn1b, Mindy3, Nab2, Hapln4, Pet117, Hgd, Acsl6, Eif2s3x, Tjap1, Hsd17b7, Hcn4, Unc119, Hikeshi, Xtbd1, Rrp9, Enpp2, Tmco1, Siglec5, Gata4, Vars2,
Mrpl41, Ap3m2, Atat1, Adm, A930004D18Rik, Mrpl39, Bccip, Slc25a3, Cyp4f14, Prmt3, Zfp438, Zfand1, Csde1, Rxfp1, Hltf, Dus2, Psmb2, Npm2, Sim1, Vwa3a, Nlrp1b, Fbxl3, Ccdc92, AK157302, Dse,
Rab43, Oxsr1, Aox4, Sdhd, Clic3, Gimap5, Cdx2, Mamstr, Spata19, Klk1b11, Prrc2a, Acot11, 1700003H04Rik, Serpinb3c, Slc12a6, Ptprf, Cyp4f13, Map3k6, Onecut2, Arhgef26, Bend3, Casq1, Ptges3l, Kctd14, Cdk9,
Arf6, Pdia5, Arhgap33, Agt, Srf, Kif2c, Samd15, Dhrs2, Cisd3, Mrps18b, Cd151, Dio1, Pbx3, Mrpl36, Tbc1d32, Fam204a, Wdr82, Kndc1, Mccc2, Apom, Zfp827, Senp3, Atg12, Ggt6, Vamp8,
Cald1, Pgc, Tnfrsf13c, Coxfa4l2, Eif1ax, Gosr1, Nrros, Crygd, Kat6b, Ttc9c, Mt4, Zfp148, Elp4, Six3, 4930522L14Rik, Tmem9, Rangrf, Mtx1, Cldn4, Ttc38, Or8k30, Rmi1, Kcnj10, Akap13, Nmral1,
Cmbl, Rasl11b, Svbp, Tex264, Ttc23l, Sdsl, Chmp2b, Cipc, Crk, Dennd2c, Snca, Ero1a, Ncoa5, Tcirg1, Casp12, Ube2d2b, Rcn1, Ccr1l1, H2ac13, Pcif1, Otoa, Etf1, Rfx8, Vwa7, Pramel13,
Phka1, Dnah1, Pik3c3, Hnrnpll, Bak1, Hipk1, Zfp526, Cuedc1, Psmc2, Ift27, Tssc4, Xpnpep3, Frmd4b, C1qbp, Raph1, Qtman, Eed, Psma4, Arfgap3, Foxm1, Mtnap1, Kcna3, Tmem63b, Fscn1, Rhot1,
Eif4a1, 4930553M12Rik, Slc9a6, Rtn1, Aanat, Mrpl12, Nfkbid, Exo5, Lhx1, Gm26897, Pimreg, Pik3cd, Nav2, Vmp1, Rmc1, Ssr1, H4c1, Zfp672, Atxn3, Atrx, Slc4a10, Pi4kb, Gtf2e1, Swap70, Atp5mg,
Ms4a19, Smg5, Aqp6, Akap5, Atp13a3, Zfpm2, Gpn3, Nmi, Dgat2, Apba3, Nlrp1a, Mtnr1a, Tfe3, 1700113H08Rik, Gm973, Cdk11b, Plpp3, Rab11fip1, Slc36a4, Nostrin, Whamm, Eda2r, Rab30, Dlc1, Stc1,
Foxd1, Fam161b, Psd4, Mbd4, Kirrel3, Diaph2, Gm10642, Wdr62, Sars1, Lce3b, Paqr9, Sco1, Cd36, Zfp318, Endod1, Anapc16, Lin7c, Arhgap32, Kif26a, 4930503L19Rik, Zfp930, Lhx9, Ccrl2, Zbtb24, Armc8,
Fanci, Epg5, Fchsd1, Slc2a7, Akap8l, Spats2, Ncam2, Mcub, Retn, Saal1, Grip2, Mre11a, Ppfia1, Chrdl2, Slc45a2, Nr1d2, H1f1, Tepsin, Cyfip1, Nxt2, Rap1a, Cracr2a, Zdhhc6, Reg1, Ada,
Lrig3, Prss40, Sphk1, Bivm, Dock3, Ssbp2, Cfap65, Apcs, Isg20l2, Helz2, Prodh2, Phf20l1, Esco2, Oas1b, Parp11, Scrib, Ppp6r1, Ccnc, Macir, Ess2, Emp3, 9530002B09Rik, Stk35, Slc9a5, Rpl30,
Syncrip, Trmt10a, Plagl2, Slc36a2, Fn3krp, 4930513O06Rik, Rps3, E2f1, Smad6, Nuggc, Map3k15, Naa16, Actr3, Chmp3, Pole, Sycp2l, Ppm1f, Adam5, Zfp446, Hmgb2, Dhrs4, Zbtb34, Chst3, Wdr37, Dnase1,
Mfsd8, Rnpep, Cdc45, Gpx4, Ift70a2, L3mbtl2, Zfp941, Sema4f, Catsper3, Dnajc11, Elmo1, Hhex, Il11ra1, Pde8b, Ccdc134, Fgd2, Zfp599, Sema4d, Ifi203, Gm14418, Bmp4, Nkx6-3, Myl12b, Klk8, Nbl1,
Trim38, Vma22, Nipal1, Mpnd, Dnajc28, Itpk1, Mtg2, Camta1, Gprc5b, Ccdc85c, Lrrc18, Adam19, Stard4, Fasl, Tceal8, Rbm11, Rnd1, Pdss2, Oaf, Utp18, Zfp60, Pabpc4, Taf3, Rps20, Slc10a3,
Hoxc4, Cyp51, Fbxo32, Ywhag, Hbs1l, Iqsec2, Slc26a3, Pip4p1, Shkbp1, Serac1, Gja5, Slc4a11, Pop5, Spc25, Ranbp9, Actc1, Rab42, Tigd2, Igsf6, Cdpf1, Mfge8, Ip6k2, Zscan29, Zc3h3, Tmem60,
Cep112, Arid1b, Psma1, D030025P21Rik, Kcne3, Or55b3, Mphosph10, Tmem9b, Tfec, Vti1b, Pdia6, Nab1, Gm21836, Rab18, Unkl, Bpgm, Cebpz, Ogfod3, Atrnl1, Tln1, Klhl40, Rps19bp1, Vegfd, Heatr5b, Eya3,
Adamtsl1, Fsbp, Zfp420, Nr2f2, Btbd18, Ezh1, Sap30bp, Tsen54, Olfm2, Bhmt2, Rasgrp1, Cd200r1, Sqle, Prame62, H2-DMa, Rpp25l, Gpr156, Styk1, Utp11, Wdr81, Cad, Tfpt, Ptgis, Ttc22, Ttc17,
Albfm1, Gpr137, Serpini1, Cavin2, Socs6, Pdia3, Cmtm8, Rwdd2a, Asap1, Tnmd, Ankrd55, Gnpat, Nufip2, Cog6, Klhl7, Vwa2, Rhno1, Abcg2, Slc24a3, Ppox, Apol6, Hace1, Sowahc, Wsb1, Nupr2,
Fut2b, Entrep2, Abi1, Spa17, B3gnt6, Lhx8, Irak1, Smim40, Ufsp2, Rasd2, Gk, Nkx6-1, Ccdc82, Atad2, Gpr75, Nat8f4, Gfer, Tmem256, Eya1, Gpatch3, Fam161a, Cfap144, Gab3, Egr3, Ankrd12,
Mpo, Ubr7, Tyms, Tmem144, Tapt1, Ctcf, Krtcap2, Arhgap45, Pwwp3a, Stap2, Gpatch4, Ogdhl, Usp1, Srpx2, Rgs1, Mc1r, Mavs, Polr3gl, Smarce1, Stau1, Prxl2b, Zfp335, Mtmr14, Sik2, B230104I21Rik,
Kctd3, A030005K14Rik, Cox10, Ctse, Rgp1, Cdc123, Zfp422, Mthfsl, Chchd7, Bcl2l2, Tnni3, Zfp768, Ssr3, Mzb1, Colq, Ube3b, Sidt2, Cdc40, Atp8b2, Trim34a, Usp47, Gpr3, Rwdd4a, Tbc1d24, Smox
